Organism: Homo sapiens
Source: ChEA3 tissue library, fibroblast
Content: genes co-expressed with the factor in samples of this tissue

Co-expressed genes (300):
CTRC, SMIM31, BBIP1, ARID4A, SIM2, TBL1XR1, MAP1LC3C, PTEN, VWA5B1, ELMOD1, CYP4F8, SEC14L6, FBXO16, RP11-1016B18.1, PRDM7, RNF212, AF111168.1, AK9, ATF7IP2, CSNK1A1, TFAP4, RPL34P31, LILRB1, RPL10P5, PCSK2,
NLRP12, EEF1A1P2, RP11-90H3.1, CES4A, ATP1A4, ZNF791, INSL4, DGKB, FNBP1P1, NUDT17, MS4A10, RPL31P12, LY9, DPYSL2, ASPA, SOX7, PPATP1, TSPYL1, ZIM3, BICC1, CTD-2651B20.5, PPP3CA, LDHAL6CP, SPATA6L, RP11-341N2.5,
MARCKS, RAP2B, EEF1A1P36, NELFA, TOR1AIP2, AC026248.1, SIGLEC8, PPP1CB, GDPD1, SGSM1, SLC41A2, SEC22B, CHP1, NR1I3, RFFL, LSM12, RUNX1T1, TRIM58, TNRC6B, RP11-362F19.2, SFTPB, RP11-9D8.1, CCR4, PAN3, FCAR,
FFAR4, ILDR1, ANAPC16, BROX, PCDHGA8, CYP1A2, RP11-778D9.4, SYCE1L, FOS, MCM8, SLC2A5, CIROZ, EEF1A1P26, CFAP107, INO80D, BNC2, C6orf62, PLA2G4D, CAPZA1, RYR3, GGT6, NAALADL2, C10orf67, CD84, BAG4,
RP11-278L15.6, ERO1A, SAR1A, HECW1, RP11-157L3.11, TTC39C, FNIP1, TULP4, TLK1, MIER1, RP11-288E14.2, RPS3P7, CPM, PIGR, PCDHA5, TRIM73, ALDH1L1, ZDHHC8BP, GAPDHP74, RP3-364H10.1, NWD1, RP11-791G16.2, RBMS3, TNFRSF1B, NLRC3,
EEF1A1P25, RP11-234B24.6, TOB1, CYP4F3, ZNF114, TRPM1, FLT3LG, CHST12, STRC, DNM1P46, FAM171B, UNC13C, PDE7B, RO60, LYL1, RPL3P10, SDS, IARS2P1, RP11-153M7.1, B3GNT6, TRAPPC2, TRA2A, CCDC162P, FUNDC2P3, AEBP2,
CTB-167G5.6, EBF1, ZDHHC4, RP11-74M13.4, CDHR4, RP11-510M2.7, RPL7P8, IYD, RIMS2, TMEM144, IKZF3, RP11-407P2.1, EIF2S3, CFAP97D1, ZBTB20, FBXO25, RP11-85G20.1, KRT222, RWDD2B, DNAH3, PHC3, RP11-73B8.1, NPFFR1, CDH18, TNFRSF9,
PRXL2C, EEF1A1P8, LILRB5, PAFAH1B2, RPS16P9, CREBRF, RNF125, PINLYP, CAMK1D, LUM, DCUN1D4, EEF1GP1, WBP2NL, RP11-64K7.1, CFAP221, PTPN7, LEKR1, NEIL1, IGHVII-28-2, APOOL, SLC15A1, SHH, TLCD2, CTTN, RPL3P9,
ZNF124, CTD-3088G3.8, DMAC2L, FLJ42102, CYP2B7P, ALDH6A1, WDR93, CTB-133G6.1, POTEC, LRRC37A5P, PSPN, CAMK2D, PHACTR1, KIR3DX1, RPL21P129, PRORY, XKR4, RPL21P111, FKBP1C, SLC14A2, RP11-111F16.2, LARP4P, BNIPL, AC006386.1, AC012005.1,
FAM114A1, ARID5B, GABRG3, SRSF6, CRPPA, DOCK8, THUMPD1, PIP4K2A, RP11-229M1.2, STRN3, RP11-365F18.3, OR4A14P, SDCBPP3, INSR, SLC47A2, RP11-615I16.1, RP11-611O2.3, ZNF716, ARHGAP15, STAC2, FAM47E, TBX6, RPS3AP47, CACNB2, FAM227A,
POTEH, AP002962.1, ONECUT3, CLEC7A, CD8A, PSME2P2, AC156455.2, SYT5, RPL7P56, NUDT19, CACUL1, XDH, FTLP5, RAB3D, RCSD1, RSPH10B2, SNX5P1, CTD-2158P22.1, SIDT1, RP11-497H16.7, RPS18P13, PRRG4, SLC30A7, RSPH10B, DNAJC3,
ENY2, HLA-DPB1, Z97634.3, RAB33B, MDS2, AC005251.3, ZNF506, DNAH7, RP11-62E14.2, CATSPERG, RPL3P5, CYP20A1, PRKN, NUDT3, CACNG8, RAD52, RP11-702C7.1, RP11-307A17.2, MGAT4C, NDUFV2P1, ARL17B, SOD1P2, ZDHHC15, RPL7P33, FMO5

Transcription factor: NFIA (nuclear factor I A)
